Organism: Homo sapiens
Source: Enrichr library huMAP
Set type: proteins that physically interact with the named protein or belong to its complex
Resource: http://proteincomplexes.org/

Genes (12):
- GLE1 (GLE1 RNA export mediator)
- NUP107 (nucleoporin 107)
- NUP133 (nucleoporin 133)
- NUP153 (nucleoporin 153)
- NUP160 (nucleoporin 160)
- NUP210 (nucleoporin 210)
- NUP35 (nucleoporin 35)
- NUP43 (nucleoporin 43)
- NUP88 (nucleoporin 88)
- SMPD4 (sphingomyelin phosphodiesterase 4)
- SUMO1 (small ubiquitin like modifier 1)
- TMEM214 (transmembrane protein 214)

Set: NUP205
